GYPC (Homo sapiens): relations recorded in MSigDB transcription factor motif sets

GYPC has its expression controlled by CEBPA; MAZ; SP1.